# metanephric mesenchymal cell proliferation involved in metanephros development

Organism: Homo sapiens
Source: miEAA, miRPathDB GO Biological process mature

microRNAs (1):
hsa-miR-34a-5p
